Organism: Homo sapiens
Source: Harmonizome dataset GeneSigDB Published Gene Signatures
Set type: PubMedID
Association: gene-PubMedID associations by PubMedID of publication reporting gene signature
Measurement: association by data aggregation

Genes (676):
AARS1, ABL1, ABLIM3, ACTA2, ACTB, ACTG1, ACTG2, ACTL6A, ACVR1, ADA, ADAM12, ADAM8, ADAMDEC1, ADAMTS2, ADH1B, ADK, AGTPBP1, AHCY, AHNAK, AIF1, AIP, AKR1A1, ALDH2, ALDH4A1, ALDH9A1,
ALOX5, ANK3, AP1S2, AP2A2, AP3D1, AP3S1, APEX1, APLP2, APOD, APOL3, APRT, AQR, AR, ARHGDIB, ARHGEF10, ARL6IP4, ARMCX2, ARNT2, ARPC1B, ARPC3, ASF1A, ATP1B1, ATP5F1D, ATP5MC2, ATP6V1B1,
ATP6V1G1, ATR, AXL, AZGP1, BAG2, BANP, BAZ1A, BCAP31, BCKDK, BFAR, BLVRA, BNIP3L, BTF3, BZW1, BZW2, C1QA, C3, CALD1, CALM1, CALM3, CAMLG, CAT, CBR3, CCDC6, CCL4,
CCN2, CCN5, CD164, CD2, CD28, CD3G, CD53, CD59, CD63, CD69, CDC20, CDC23, CDC25B, CDCA8, CDH11, CDK2, CDK2AP1, CDKN2A, CEBPD, CEP170B, CFL1, CHAF1A, CHI3L2, CHSY1, CIB2,
CKB, CKLF, CKS1B, CKS2, CLCA2, CLIC2, CLMN, CLN3, CNN2, CNN3, COL15A1, COL3A1, COL5A1, COL5A2, COL6A1, COL9A3, COMMD8, COPB2, COPG2, COX5B, COX6A1, COX7A2, CP, CRAT, CRY2,
CRYAB, CSRP2, CST3, CSTF3, CTDSPL, CTNNBIP1, CTPS1, CTSC, CTSH, CTSZ, CX3CL1, CXCL10, CXCL13, CXCL9, CXCR3, CYB561D2, CYC1, DAAM1, DACT1, DAP, DAP3, DAPP1, DCN, DDB1, DDIT4,
DDT, DDX42, DECR2, DEFB1, DGCR2, DGCR6, DHFR, DHRS4, DHRS7, DHX29, DHX9, DIAPH2, DKC1, DNALI1, DNASE2, DNMT3B, DOCK1, DPP3, DPP8, DRAP1, DRG2, DTYMK, DUSP1, DUSP4, DUSP5,
DUSP6, DVL1, EBP, ECHDC1, EDIL3, EEF1D, EGR1, EI24, EIF2B2, EIF4A2, EIF4G1, EIF5A2, EIF5B, ELAPOR1, ELOC, EMP1, EN1, ENPP1, EPAS1, ERBB2, ERH, ESRRA, EXOSC4, FABP7, FADS2,
FAM3C, FAU, FBN1, FBP1, FBXO21, FBXO28, FCGBP, FGF13, FGL2, FH, FHL2, FHOD1, FOXA1, FOXD1, FRG1, FTSJ3, FXR1, FYB1, FZD4, FZD7, GABRP, GALNT1, GALNT10, GALNT7, GAMT,
GART, GAS1, GATA3, GCLM, GDI2, GFOD1, GGH, GLB1, GLI3, GLRB, GLRX, GMNN, GMPR2, GMPS, GNA11, GOLGB1, GP1BB, GPI, GPR171, GPRC5C, GPX4, GSN, GSR, GSS, GSTM3,
GSTP1, GTF2H2, GTPBP4, GUK1, GZMB, H1-0, H2AC15, H2BC11, H2BC5, H3-3A, H3C1, H3C12, HACD2, HCFC1R1, HDAC2, HDGF, HEBP2, HGS, HIPK1, HK1, HLA-A, HLA-B, HLA-DPA1, HLA-DPB1, HLA-DQB1,
HLA-DRA, HLA-DRB1, HLA-DRB5, HLA-F, HLA-G, HMGB2, HMGCL, HMGCR, HMGN1, HMOX2, HNMT, HSBP1, HSF1, HSPA14, HSPD1, HTATIP2, ICA1, ICMT, ID1, IDH1, IFI16, IFI30, IFI44, IFIT1, IFITM1,
IFITM2, IFNGR1, IGBP1, IGFBP2, IGLC2, IGLL1, IL10RA, IL1RAP, ILF2, IMPACT, ING4, INHBB, IPO7, IRF7, IRX4, ISG20, ITGB2, ITPR3, IVNS1ABP, JUNB, KAT8, KCNN4, KHDC4, KIF11, KIFC1,
KLF2, KLF8, KLHDC2, KLK6, KPNA2, KRT17, KRT23, KRT5, KTN1, KYNU, LACTB2, LAMB1, LAMB3, LAMTOR5, LARS2, LCP1, LDHB, LEPROTL1, LGALS1, LGALS3, LILRB2, LILRB3, LIMK1, LIMS2, LMCD1,
LRP10, LSM5, LTBP1, LTF, LY9, LY96, LYN, LYPLA1, MAEA, MAFB, MAOB, MAP4K5, MAP7, MARK2, MBD4, MCCC1, MCM2, MCM3, MGAT4A, MGLL, MID1, MID1IP1, MMP11, MMP7, MPHOSPH6,
MRPL23, MRPL3, MRPL33, MRPS17, MRPS27, MRPS31, MRPS33, MSN, MT1G, MT2A, MVP, MX1, MYB, MYCBP, MYCBP2, MYLIP, MYO5C, NANS, NARS1, NASP, NAV1, NCBP2, NDN, NDRG1, NDUFA1,
NDUFA5, NDUFB5, NDUFB8, NDUFS5, NDUFV1, NELFE, NET1, NFE2L3, NFIA, NFIB, NFKBIA, NHERF1, NID2, NMB, NME1, NME4, NMI, NMU, NNMT, NPDC1, NPM1, NPY4R, NQO1, NR3C1, NRIP1,
NUCB2, NUDT1, NUDT11, NUP133, ODF2, OLFM1, ORMDL2, OVOL1, P2RY2, PABPC1, PAICS, PAK1IP1, PAPSS1, PCK2, PCNA, PDCD10, PDE6B, PDGFC, PDGFRL, PDHA1, PDLIM3, PER1, PER2, PFDN2, PGM3,
PHF3, PHIP, PHKB, PIM2, PIP, PLA2G4A, PLAAT4, PLAC8, PLAU, PLEK, PLK2, PLPP3, PLS3, PLSCR1, PMM2, POLR2E, POLR2F, POLR2L, POLR3E, PON2, PPP1R1A, PPP1R7, PPP2R2D, PRAME, PREB,
PRKACA, PRKAR2B, PRKCI, PRKX, PROM1, PRPF31, PRPSAP1, PRRX2, PSMB1, PSMB10, PSMD1, PSMD4, PSME2, PSPH, PTK6, PTMA, PTPRC, PTPRM, PURA, PYCARD, PYCR1, QARS, QPRT, RAB31, RAB35,
RAB4B, RAD21, RAD51, RAI14, RANBP2, RARRES1, RBMX2, RELB, REPIN1, RFC4, RFXANK, RGS1, RGS2, RGS20, RGS5, RHOBTB2, RNASEH2A, RNASET2, RNF103, RNF11, RNF5, RNPS1, RPA3, RPL22, RPL35A,
RPL36, RPL36AL, RPL37, RPL4, RPS15, RPS17, RPS2, RPS29, RPS3, RPS9, RREB1, RRM2, RRS1, RTCA, RUNX3, S100A14, S100A6, S100A7, S100A8, S100A9, S100P, SAMSN1, SASH1, SC5D, SCFD1,
SCRIB, SDC1, SEC61A1, SELENOW, SEMA3C, SEPHS1, SEPHS2, SERPINA3, SERPINB5, SFRP1, SH3YL1, SHTN1, SLC16A3, SLC1A4, SLC2A1, SLC35D1, SLC7A7, SLCO2A1, SLCO3A1, SLIT3, SMS, SMTN, SMYD2, SNRPA1, SNRPC,
SNRPD2, SNRPD3, SNRPE, SNRPF, SNU13, SOD2, SOD3, SOX11, SP110, SPARC, SPARCL1, SPP1, SRP54, SRP9, SRPK1, SSB, SSR4, SSRP1, STARD7, STAT1, STMN1, STRN4, STUB1, STXBP3, SURF2,
SYNCRIP, SYNE2, TAP1, TBCE, TBK1, TBX2, TCEAL9, TCF7L2, TCFL5, TERF1, TFAP2B, TFF3, TFG, TGFBR1, THBS2, TIMM9, TLE1, TLR2, TM4SF1, TNFRSF14, TNFRSF17, TOM1L2, TOMM20, TPI1, TPM4,
TPT1, TRAP1, TRIM2, TRIM22, TRIP11, TRO, TTC9, TUBB, TUBB4A, TUSC3, TXN, TXNL4B, TYMS, UBD, UBE2L6, UBE2S, UBE2V2, UBP1, UCHL5, UNG, UQCRB, UQCRC2, UROD, USP7, VAV3,
VDR, VGLL1, VPS13A, VPS28, VRK2, WDHD1, WDR1, WDR41, WSB2, XCL2, XRCC5, YWHAZ, ZBTB5, ZDHHC7, ZFP36, ZFR, ZFTRAF1, ZHX3, ZNF146, ZNF200, ZNF207, ZNF226, ZNF239, ZNF302, ZNF593,
ZNHIT1

Gene set: 17683518-813GeneTable
Study: PMID:17683518
Link: http://genesigdb.org/genesigdb/signaturedetail.jsp?signatureId=17683518-813GeneTable
